ZNF221 (zinc finger protein 221)
Homo sapiens, ChEA3, ARCHS4 co-expression library

Content: the 300 genes whose expression follows the factor's most closely across public RNA-seq samples

Co-expressed genes (300):
SAA3P, ZSWIM5, MID1, ZNF605, CCDC88A, KLF12, HCAR1, KLF7, TCF23, ZNF793, RPS26P5, OR7D2, TMEM266, RSRC1, MORF4L1P1, NKAP, ZNF713, UOX, TMEM105, PCDHGA6, PDZD7, TRIM73, NPFFR1, ATP1A4, ZNF891,
ZNF155, ZNF774, PPIHP1, SLC14A2, CA5A, ZBTB8B, MORN3, TPM3P4, GTF2IRD2, MCM6, PPP5D1P, PKD1L2, TSLIG3C, AP4S1, ZNF850, ZBTB8A, ZNF556, ATXN7L3, IZUMO2, FAM221A, ATP5PBP1, MLLT10, ZNF8, ZNF883, U2AF2,
METTL2B, PRR19, GINS4, ZNF716, ZNF383, EFCAB11, FAAP24, HMGB3P4, ZNF665, AQP6, ZNF785, IPO9, C5AR2, APH1A, ISY1-RAB43, SZRD1, CCNB3P1, LINC02210, MOGAT3, FUT2, OLA1P3, UPF1, KIR3DX1, CTDNEP1, SLC52A1,
CYP27C1, MOGS, MRPS17P1, KCTD19, XPNPEP3, NUCB1, GEMIN6, PSPN, GTF2IP7, PBX2, SPATA6L, ATP8B3, BCAS4, ZNF674, PLEKHD1, AKT1, PCDHB9, PCDHA9, MPV17L, SLC30A2, HDGF, LHFPL5, NMNAT1, FOXL2NB, XKR9,
ZNF506, FAM227A, ZNF382, RAB1B, BNIP3P37, ZNF554, MTND4P30, NOS2P3, HYKK, CHMP4B, DZANK1, ADGRD2, MINK1, RHBG, NR1I3, ZYG11A, NUGGC, HERC2P8, LRRC57, RAB3IP, HERC2P5, DHODH, PDCD6IPP2, OPRD1, ABITRAM,
BAG6, NOP9, OTUD6A, ACBD7, CCDC122, PCDHGA8, PPP6R1, ZNF587, PDE4C, GNB1, SH2D3A, RGPD5, SUZ12P1, MGAT4B, DDX50P1, EFCAB12, NACC1, SPIRE2, RAB35, PRPF19, TLCD2, MCF2L2, ZNF385C, ARF3, VN1R1,
ASPA, DAND5, TSPAN10, SH3BP5L, UBE2Q2P2, TMEM259, CYP4F8, MGAT4C, PCDHA4, KIF6, SLC26A8, CDH7, ZIK1P1, RNFT2, CA5B, HAP1, PXMP4, CAPNS1, PPP1R9B, FAM9B, PCDHB1, ZNF626, CEACAM22P, SDF4, CSNK1G2,
ZDHHC15, RPS6P20, WDR1, STPG1, TMEM192, AMD1P4, SPACA6, FBXW10, TMC2, GANAB, TRAF7, GNB2, FTLP10, CNR2, ZNF70, ZNRF3, SPINK9, ACTG1P9, SH2D6, TERB1, SEPTIN9, ZDHHC5, FRMPD1, PKD2L2, TAOK2,
ZNF568, ZNF431, SNRNP35, CENPB, ZBTB3, NELFB, CATSPERG, TMPRSS11BNL, FFAR4, HNRNPL, OR13I1P, GSTT4, SLC9A4, P2RX5-TAX1BP3, F2RL3, PCBP1, ZKSCAN3, ANAPC2, TPTE2P2, ZNF37A, LRRC49, IFT22, PRKCSH, FAM120A, WDR17,
NIM1K, ZNF486, INPPL1, RAB5C, ZNF490, RHBDL2, LRRC59, ZNF969P, SLC35E3, TOGARAM2, TLE5, PTPA, AGO3, FBXO48, GRM6, RPS6KA5, SLC7A14, SNRNP70, STRC, ANKS4B, SMG5, PRRC2A, RBM22P2, ZNF426, E2F3P2,
CYP4F62P, SMARCD2, TAF8, LRRC74B, SART1, MRLN, MTFMT, TVP23C, INO80C, PCDHA10, RAD23B, SLC9A7P1, HNRNPUL2-BSCL2, ZNF566, NFE2L1, KCNG4, HTR3B, HTN1, ZNF557, TMEM78, FBRS, ARHGDIA, IHO1, DNAJC5, CCDC90B,
FAM106A, SNX29P2, FLII, GSDMA, LASP1, CFAP92, GALR1, ZBTB25, SF1, LRRD1, NOS1, MAS1, MEIOC, PRKACA, VENTXP4, TMEM68, ZNF283, SLC25A45, ASB18, MYH9, OLA1P2, ACKR2, EPPIN, POLN, EFCAB5
